# abnormal dural venous sinus morphology

Organism: Mus musculus
Source: Mouse Genome Informatics, Mammalian Phenotype annotations of single-gene genotypes

any structural anomaly of the endothelium-lined venous channels in the dura mater

Genes whose perturbation gives this phenotype (1):
- Ltap1 (lipid transport auxiliary protein 1): 4933434E20Rik<tm1a(EUCOMM)Wtsi>/4933434E20Rik<tm1a(EUCOMM)Wtsi>

Identifier: MP:0013924
Synonyms: abnormal cerebral sinus morphology; abnormal cranial dural venous sinus morphology; abnormal dural sinus morphology; abnormal dural vein morphology; abnormal sinus of dura mater morphology; abnormal venous dural sinus morphology
Parent terms: is a abnormal brain vasculature morphology
